Set: regulation of cell morphogenesis (GO:0022604)
Species: Caenorhabditis elegans
Database: WormEnrichr library Coexpression Predicted GO Biological Process 2018
Set type: genes predicted for the term from their co-expression with genes already linked to it

Genes (189):
klc-2, dys-1, egl-30, acy-1, twk-13, snf-1, egl-15, saeg-1, pros-1, exc-5, ast-1, feh-1, clip-1, rhgf-2, zfh-2, smp-1, jac-1, asd-2, dre-1, lad-2, egl-19, frm-3, lin-18, exc-7, mab-31,
mlk-1, mef-2, sma-9, kin-2, nsy-4, unc-80, tax-6, unc-41, kcc-2, lgc-39, F10E7.9, deb-1, unc-53, F43B10.1, unc-3, syg-1, ikb-1, ceh-22, uig-1, F26E4.3, fos-1, nhr-3, acy-3, fmi-1, sup-37,
twk-31, magi-1, mks-3, nab-1, ZC190.4, pac-1, unc-36, lin-11, unc-115, sem-4, cpna-5, blmp-1, vab-3, set-30, rrc-1, gar-3, ldb-1, rpm-1, bug-1, egl-44, fut-8, unc-13, tpa-1, unc-6, lin-2,
frm-2, aex-3, nlg-1, bicd-1, unc-49, dsh-1, unc-44, F11E6.8, dlk-1, F54D1.6, col-76, gsa-1, daf-19, unc-103, kin-1, snf-11, stn-1, elt-3, hif-1, gpa-17, lin-59, unc-86, zoo-1, gldi-7, pat-2,
alg-1, unc-70, arl-3, unc-2, slo-1, ace-1, syd-1, madd-4, madd-2, che-12, abts-3, ceh-6, mig-6, nhx-5, mca-2, daf-5, apl-1, eat-16, mig-10, unc-43, spc-1, unc-73, cdh-3, jnk-1, ptp-3,
kin-20, dyc-1, cdk-14, unc-96, twf-2, vab-10, soc-2, efn-2, atgp-1, hlb-1, mapk-15, rgs-1, jmjd-3.1, eps-8, kin-29, plc-1, F14B4.1, pde-4, ccb-1, camt-1, unc-82, sad-1, unc-16, ttx-1, tnt-3,
unc-68, syg-2, lit-1, par-1, twk-18, unc-14, ajm-1, vab-9, dep-1, hlh-30, Y67D8C.9, ric-3, unc-83, kin-36, cca-1, B0198.3, F47G4.4, plx-2, sdpn-1, unc-9, che-2, tag-343, gid-2, sym-2, rfip-1,
egl-8, rig-6, ceh-48, shn-1, sol-1, eff-1, F21D12.3, lin-17, C56G2.4, ptb-1, hda-4, zag-1, che-3, jph-1
